Organism: Homo sapiens
Source: ChEA3 tissue library, osteoblast
Content: genes co-expressed with the factor in samples of this tissue

Co-expressed genes (300):
PPP6R1, SLC9A1, CNNM4, SRC, BRD2, KCNAB2, ABCF3, FURIN, SLC16A2, SACK1G, ZNF710, UNKL, HSPA1L, MED15, DOT1L, ITGA2, AMPD2, ZBTB17, PRR12, UPF1, SLC16A3, SPRY2, IFNA13, POM121, URGCP,
CCDC74B, UBE2O, TESK1, FRS3, GPAT3, CLPTM1, SMG7, MMP3, MARK2, SLC10A3, RAB11FIP5, AMPD3, POM121C, FBRS, KDM6B, PXN, TPBG, PI4KB, PCNPP3, LIMK1, UBE2Z, GAK, MT1G, CSNK1E, ZDHHC23,
DNMBP, HS3ST3A1, ZC3H4, DGCR2, PRKCD, IL17RA, PTGS2, MT2A, GDNF, MBOAT7, NAXD, KCTD13, RPSAP52, RASD2, NAALADL1, BCL9L, CLCF1, FKRP, SMG6, DUSP6, MT1X, MAPK7, ALOXE3, TNPO2, WFS1,
KLHL17, DNAJC14, TIMP1, ZDHHC18, MT1H, PHRF1, ULK1, P2RY11, EFS, SLC41A1, KIAA2013, EGLN3, PCNX3, BRSK1, ACADVL, NR1D1, DUSP1, PPP1R15A, SEMA7A, ZBTB45, ATP13A1, NOC2LP1, MGAT1, SH2B3, JARID2,
EPOR, TBX2, SAMD4B, KDM2A, ABL1, PLIN2, TENT4A, CD44, SRCAP, APCDD1L, STX1A, ID1, BAG3, TAOK2, CAPN15, MMP14, NOG, OTUD5, SCAF1, SYVN1, GRINA, SH3BP5L, CGB1, ZSWIM5, SNAI1,
VEGFA, TSC22D4, PAQR7, ZBTB7B, ZBTB7A, REXO1, TRPV4, MYC, DNAJB2, CD40, KIF7, CIC, MAP7D1, LPCAT1, GJA8, SLC6A8, HSPA1B, SNAPC4, EXTL3, FGD1, FGFR1, IER2, PPIAL4E, PSG4, MRPL42P2,
SH2B2, ELL, BMP2, RTKN, FLNC, ZDHHC8, ASPH, RP11-404P21.8, SLC25A22, SSBP3, SAFB, CYMP, CACTIN, PRCC, GAPDHP40, XYLT2, NHLH1, NCLN, AGAP3, PARP3, KLHL26, VASN, CAMK2N1, DOK4, HOXC11,
SMOX, DNAJB1, PFKL, HLA-G, PDPN, TFE3, TFPI2, NAGS, TAFA3, RIPOR1, CANT1, SEMA4B, SIRPA, IFNWP19, ZNF142, RAB40C, NGF, TGFA, EIF3IP1, GDI1, TMED10P2, HCFC1, MAGEC2, SUCLA2P1, TM9SF4,
XPO6, PRL, ENTREP3, SUPT6H, VPS37C, COL13A1, TEX55, TBX3, SDF4, P4HA2, FGF2, MAP6, SETD1A, ZNF384, CCDC74A, PPM1F, TMEM259, RALGDS, PPP1R16A, GRAP, TTC4, EPN2, F8A3, ANKRD2, TUBA4B,
VPS37D, DHX38, CD68, SST, SMIM10L2A, BRD1, TRAPPC14, SIPA1L3, CNN2P4, NACC1, DENND4B, UCN2, RUSC2, SYT4, CEP170B, MAU2, RPL17P20, E2F7, SLCO3A1, CNN2P1, GREM1, TMEM63B, CERS2, BICD1P1, NAT10,
PSG11, SLC66A2, NEIL2, RAPGEF4, GADD45G, PRDM1, SSTR1, RCC2, FZD8, CAPN5, ARTN, ERN1, TUBA4A, RP1-49C23.1, VPS33B, MYD88, CAMKK1, CBLN2, TRIB1, ATP2C2, IRS1, CLMP, GAPDHP65, OR5AU1, PRLR,
TBC1D10B, SMIM3, PTGS1, MLLT1, ZC3H7B, KDM5C, NAB2, LMF2, ATG9A, CACNA1G, AC114814.2, FBXL19, EEF1A1P29, RPS7P12, PCTP, IFNA1, NBL1, TOMM34, BCAR1P1, BCAR1P2, MVB12B, SLC26A9, PSG9, CIDEB, SLC7A6OS

Transcription factor: JUN (Jun proto-oncogene, AP-1 transcription factor subunit)
